Gene set: tcirg1
Organism: Homo sapiens
Source: Harmonizome dataset GeneRIF Biological Term Annotations
Set type: biological term
Association: gene-biological term associations from literature-supported statements describing functions of genes
Measurement: association by literature curation
T-cell, immune regulator 1, ATPase, H+ transporting, lysosomal V0 subunit A3. Through alternate splicing, this gene encodes two proteins with similarity to subunits of the vacuolar ATPase (V-ATPase) but the encoded proteins seem to have different functions. V-ATPase is a multisubunit enzyme that mediates acidification of eukaryotic intracellular organelles. V-ATPase dependent organelle acidification is necessary for such intracellular processes as protein sorting, zymogen activation, and receptor-mediated endocytosis. V-ATPase is comprised of a cytosolic V1 domain and a transmembrane V0 domain. Mutations in this gene are associated with infantile malignant osteopetrosis. [provided by RefSeq, Jul 2008] (NCBI Entrez Gene Database, 10312)

Genes (4):
TCIRG1, CLCN7, TNFRSF11A, OSTM1
